body wall muscle myosin organization defective WBPhenotype:0001569
Caenorhabditis elegans, WormEnrichr library Phenotypes WormBase 2018

Set type: genes associated with a phenotype

Genes (151):
act-1 act-2 act-3 aman-1 amx-2 asps-1 atg-16.2 B0336.7 bltp-3B bre-1 C05D9.3 C10E2.2 C27H6.9 C29F5.8 C33D9.13 C43E11.9 C50F2.4 C53B4.3 cdc-6 chp-1 clc-3 col-103 cpna-1 crml-1 cuc-1
cutc-1 cysl-1 D1007.4 D2030.2 D2030.3 dgk-2 dim-1 ebax-1 eftu-2 ehbp-1 elt-6 emb-9 erm-1 F20D12.7 F20D6.10 F22B5.10 F32B5.7 F32F2.4 F42C5.9 F46F11.1 F47F2.1 F48E3.9 F52A8.1 fat-3 fbxa-114
fbxl-1 glb-10 glb-18 gst-12 gst-40 haf-2 hgo-1 his-37 hpo-28 inso-1 inx-15 K05F1.13 K05F1.14 kin-10 lect-2 lgg-3 lim-9 lmn-1 lron-12 mbd-2 mdh-2 mon-2 mpst-1 mtm-3 mup-4
mus-81 myo-3 ndus-8 nhr-40 nmy-2 nobh-1 nsf-1 nssp-4 nstp-10 pat-11 pat-2 pat-3 pat-4 pat-6 pcbd-1 pigo-1 pmk-3 pqn-59 prmt-1 pyk-2 R02F2.7 R119.3 rab-8 rbm-26 rbm-34
repo-1 rgs-5 rha-2 rho-1 ric-7 rmd-2 sca-1 scc-2 sdz-4 sec-24.2 slc-5A12 sma-1 smn-1 sod-1 sur-2 swsn-7 T09A5.5 T10B11.6 T10B11.8 T14A8.2 T25G3.3 T27E9.2 tbce-1 tnt-3 tomm-7
tpi-1 tre-1 trpp-11 ttll-12 ttr-35 ttr-36 ufbp-1 uig-1 unc-112 unc-15 unc-23 unc-45 unc-52 unc-89 unc-94 unc-95 vab-10 vps-11 vps-32.1 W04A8.4 W04C9.4 Y105C5A.1268 Y111B2A.12 ZC487.1 ztf-17
ztf-8
